laminin-121 trimer
Mus musculus, Gene Ontology annotations

A laminin complex composed of alpha1, beta2 and gamma1 polypeptide chains.

Identifier: GO:0005608
Synonyms: laminin-121 complex; laminin-3 complex
Parent terms: is a laminin trimer
Aspect: cellular component
Evidence codes: IDA direct assay; IEA electronic annotation; ISO sequence orthology; TAS traceable author statement

Genes annotated directly (4):
- Lama1 (laminin, alpha 1): part of, TAS PMID:21421915; IEA; ISO
- Lama3 (laminin, alpha 3): part of, ISO
- Lamb2 (laminin, beta 2): part of, IDA PMID:20566382; TAS PMID:21421915; IEA; ISO
- Lamc1 (laminin, gamma 1): part of, TAS PMID:21421915; IEA
